metal resistance: decreased (calcium dichloride)
Saccharomyces cerevisiae S288C, Saccharomyces Genome Database phenotype annotations

Parent terms: is a metal resistance: decreased

Genes whose perturbation gives this phenotype (2):
- PHO80 (Pho80p): null, classical genetics PMID:20429018
- PUN1 (Pun1p): null, classical genetics PMID:21223946
